# protein repair

Organism: Macaca mulatta
Source: Gene Ontology annotations
Aspect: biological process
Evidence codes: IBA biological aspect of ancestor; IEA electronic annotation

The process of restoring a protein to its original state after damage by such things as oxidation or spontaneous decomposition of residues.

Genes annotated directly (4):
- PARK7 (Parkinsonism associated deglycase): involved in, IEA
- MSRB1 (methionine sulfoxide reductase B1): involved in, IBA
- MSRB2 (methionine sulfoxide reductase B2): involved in, IEA
- MSRB3 (methionine sulfoxide reductase B3): involved in, IEA

Further genes annotated to more specific terms (2):
FN3K, FN3KRP

Identifier: GO:0030091
Parent terms: is a protein metabolic process
Child terms with annotated genes: protein deglycation (2)
